Organism: Schizosaccharomyces pombe
Source: Gene Ontology annotations
Aspect: molecular function
Evidence codes: IMP mutant phenotype

Genes annotated directly (1):
- snf21 (RSC-type complex ATPase Snf21): enables, IMP PMID:36200823

Further genes annotated to more specific terms (5):
- fft1 (histone chaperone/ATP-dependent chromatin remodeller Fft1)
- fft2 (protein Fft2)
- fft3 (protein Fft3)
- mit1 (SHREC complex ATP-dependent chromatin remodeller Mit1)
- snf22 (SWI/SNF ATP-dependent chromatin remodeler Snf22)

GO term: histone octamer slider activity
A chromatin remodeler activity that slides core histone octamers along chromosomal DNA.
Identifier: GO:0140751
Synonyms: histone octamer sliding activity
Parent terms: is a ATP-dependent chromatin remodeler activity
Child terms with annotated genes: nucleosome array spacer activity (6)
